Organism: Homo sapiens
Source: GenCC gene-disease validity submissions

Genes (1):
- BEST1 (bestrophin 1): definitive (autosomal dominant, ClinGen) PMID:9700209 PMID:10331951

Disease: BEST1-related dominant retinopathy
Identifier: MONDO:0700238
